OMIM Gene-Disease Associations
Organism: Homo sapiens
Source: Harmonizome
Disease- or phenotype-causing gene mutations for heritable human diseases or phenotypes curated from biomedical publications

MRSD (mental retardation-skeletal dysplasia)
KCNQ1 (atrial fibrillation, familial, 3)
GH1 (growth hormone deficiency, isolated, type ia)
PIGA (multiple congenital anomalies-hypotonia-seizures syndrome 2)
OPA4 (optic atrophy-4)
PROP1 (pituitary hormone deficiency, combined, 2)
EGR2 (charcot-marie-tooth disease, type 1d)
TERC (dyskeratosis congenita, autosomal dominant 1)
HYSP3 (hypospadias 3, autosomal)
SLEN2 ({systemic lupus erythematosus with nephritis, susceptibility to, 2})
DYX6 ({dyslexia, susceptibility to, 6})
CTNNB1 (pilomatricoma, somatic)
LRPAP1 (myopia 23, autosomal recessive)
DCHS1 (mitral valve prolapse, myxomatous 2)
CHDS9 ({coronary heart disease, susceptibility to, 9})
LRRK2 (parkinson disease 8)
SHOC2 (noonan-like syndrome with loose anagen hair)
NSUN2 (mental retardation, autosomal recessive 5)
ACSF3 (combined malonic and methylmalonic aciduria)
CRYBB1 (cataract 17, multiple types)
STT3B (?congenital disorder of glycosylation, type ix)
XIST (x-inactivation, familial skewed)
AD13 ({alzheimer disease-13})
CFI ({macular degeneration, age-related, 13, susceptibility to})
SLC14A1 ([blood group, kidd])
LNCR3 ({lung cancer susceptibility 3})
CYP2R1 (rickets due to defect in vitamin d 25-hydroxylation)
CXCR4 (myelokathexis, isolated)
SUMO1 (orofacial cleft 10)
CSF2RB (surfactant metabolism dysfunction, pulmonary, 5)
